# Isobutyryl-CoA dehydrogenase deficiency ORPHA:79159

Organism: Homo sapiens
Source: Enrichr library Orphanet Augmented 2021
Set type: genes associated with a disease
Resource: http://www.orphadata.org/

Genes (101):
- ABHD16A (abhydrolase domain containing 16A, phospholipase)
- ACAA1 (acetyl-CoA acyltransferase 1)
- ACAD10 (acyl-CoA dehydrogenase family member 10)
- ACAD8 (acyl-CoA dehydrogenase family member 8)
- ACOT8 (acyl-CoA thioesterase 8)
- AMT (aminomethyltransferase)
- ANAPC5 (anaphase promoting complex subunit 5)
- ANKZF1 (ankyrin repeat and zinc finger peptidyl tRNA hydrolase 1)
- APBB3 (amyloid beta precursor protein binding family B member 3)
- ARFGAP2 (ARF GTPase activating protein 2)
- ARGLU1 (arginine and glutamate rich 1)
- BDH1 (3-hydroxybutyrate dehydrogenase 1)
- BSDC1 (BSD domain containing 1)
- C11orf71 (chromosome 11 open reading frame 71)
- CCNL2 (cyclin L2)
- CDK5RAP3 (CDK5 regulatory subunit associated protein 3)
- CHKB (choline kinase beta)
- CIRBP (cold inducible RNA binding protein)
- CLYBL (citramalyl-CoA lyase)
- COA5 (cytochrome c oxidase assembly factor 5)
- COLQ (collagen like tail subunit of asymmetric acetylcholinesterase)
- COQ10A (coenzyme Q10A)
- COQ8A (coenzyme Q8A)
- CRY2 (cryptochrome circadian regulator 2)
- DCAF11 (DDB1 and CUL4 associated factor 11)
- DCAF8 (DDB1 and CUL4 associated factor 8)
- DELE1 (DAP3 binding cell death enhancer 1)
- DGLUCY (D-glutamate cyclase)
- DMAP1 (DNA methyltransferase 1 associated protein 1)
- DPH7 (diphthamide biosynthesis 7)
- EIF2B5 (eukaryotic translation initiation factor 2B subunit epsilon)
- EPHX2 (epoxide hydrolase 2)
- EZH1 (enhancer of zeste 1 polycomb repressive complex 2 subunit)
- FAM219B (family with sequence similarity 219 member B)
- FBXO42 (F-box protein 42)
- FOXRED1 (FAD dependent oxidoreductase domain containing 1)
- FYRD1 (FYRN and FYRC domains INO80 complex interactor 1)
- GALT (galactose-1-phosphate uridylyltransferase)
- GBA2 (glucosylceramidase beta 2)
- GRIPAP1 (GRIP1 associated protein 1)
- HDHD2 (haloacid dehalogenase like hydrolase domain containing 2)
- ING4 (inhibitor of growth family member 4)
- IP6K2 (inositol hexakisphosphate kinase 2)
- ISCU (iron-sulfur cluster assembly enzyme)
- IST1 (IST1 factor associated with ESCRT-III)
- IVD (isovaleryl-CoA dehydrogenase)
- KIAA0319L (KIAA0319 like)
- KLHDC2 (kelch domain containing 2)
- KLKB1 (kallikrein B1)
- LYRM9 (LYR motif containing 9)
- LYSMD4 (LysM domain containing 4)
- MAN2C1 (mannosidase alpha class 2C member 1)
- MAU2 (MAU2 sister chromatid cohesion factor)
- METTL17 (methyltransferase like 17)
- METTL3 (methyltransferase 3, N6-adenosine-methyltransferase complex catalytic subunit)
- MIGA2 (mitoguardin 2)
- MOAP1 (modulator of apoptosis 1)
- MTERF4 (mitochondrial transcription termination factor 4)
- MTFR1L (mitochondrial fission regulator 1 like)
- NDUFA10 (NADH:ubiquinone oxidoreductase subunit A10)
- NDUFS2 (NADH:ubiquinone oxidoreductase core subunit S2)
- NDUFV1 (NADH:ubiquinone oxidoreductase core subunit V1)
- NFRKB (nuclear factor related to kappaB binding protein)
- NISCH (nischarin)
- NIT1 (nitrilase 1)
- NPRL2 (NPR2 like, GATOR1 complex subunit)
- NSUN5P1 (NSUN5 pseudogene 1)
- ORMDL3 (ORMDL sphingolipid biosynthesis regulator 3)
- OSGEP (O-sialoglycoprotein endopeptidase)
- PAIP2B (poly(A) binding protein interacting protein 2B)
- PAN2 (poly(A) specific ribonuclease subunit PAN2)
- PCMTD2 (protein-L-isoaspartate (D-aspartate) O-methyltransferase domain containing 2)
- PDHB (pyruvate dehydrogenase E1 subunit beta)
- PEX1 (peroxisomal biogenesis factor 1)
- PEX19 (peroxisomal biogenesis factor 19)
- PPOX (protoporphyrinogen oxidase)
- RBM5 (RNA binding motif protein 5)
- RBM6 (RNA binding motif protein 6)
- RSAD1 (radical S-adenosyl methionine domain containing 1)
- SARAF (store-operated calcium entry associated regulatory factor)
- SDR39U1 (short chain dehydrogenase/reductase family 39U member 1)
- SEC31B (SEC31 homolog B, COPII component)
- SGSM3 (small G protein signaling modulator 3)
- SIRT3 (sirtuin 3)
- SLC25A42 (solute carrier family 25 member 42)
- SLC35E2B (solute carrier family 35 member E2B)
- SRSF5 (serine and arginine rich splicing factor 5)
- SUGP2 (SURP and G-patch domain containing 2)
- THYN1 (thymocyte nuclear protein 1)
- TM7SF2 (transmembrane 7 superfamily member 2)
- TMEM50B (transmembrane protein 50B)
- TSPOAP1 (TSPO associated protein 1)
- TUBGCP6 (tubulin gamma complex component 6)
- UBE2G2 (ubiquitin conjugating enzyme E2 G2)
- ULK3 (unc-51 like kinase 3)
- USP20 (ubiquitin specific peptidase 20)
- VPS26B (VPS26 retromer complex component B)
- VPS39 (VPS39 subunit of HOPS complex)
- ZNF211 (zinc finger protein 211)
- ZNF266 (zinc finger protein 266)
- ZNF76 (zinc finger protein 76)
